# Lung Male 40-49

Organism: Homo sapiens
Source: Enrichr library GTEx Tissues V8 2023
Set type: genes expressed above or below average in a tissue or tissue sample
Resource: https://gtexportal.org/home/

Up-regulated or higher (100):
- WNT2 (Wnt family member 2)
- RNF145 (ring finger protein 145)
- WNT3A (Wnt family member 3A)
- SFTPC (surfactant protein C)
- GGTLC1 (gamma-glutamyltransferase light chain 1)
- LPCAT1 (lysophosphatidylcholine acyltransferase 1)
- SFTA2 (surfactant associated 2)
- NDNF (neuron derived neurotrophic factor)
- FGFR4 (fibroblast growth factor receptor 4)
- TFEC (transcription factor EC)
- CD101 (CD101 molecule)
- COX4I2 (cytochrome c oxidase subunit 4I2)
- EPAS1 (endothelial PAS domain protein 1)
- RBMS2 (RNA binding motif single stranded interacting protein 2)
- ADGRL2 (adhesion G protein-coupled receptor L2)
- RS1 (retinoschisin 1)
- GALNT18 (polypeptide N-acetylgalactosaminyltransferase 18)
- ADGRF5 (adhesion G protein-coupled receptor F5)
- UNC13B (unc-13 homolog B)
- VEGFD (vascular endothelial growth factor D)
- FOLR1 (folate receptor alpha)
- INMT (indolethylamine N-methyltransferase)
- HECW2 (HECT, C2 and WW domain containing E3 ubiquitin protein ligase 2)
- SCGB3A2 (secretoglobin family 3A member 2)
- COL6A5 (collagen type VI alpha 5 chain)
- RHOBTB2 (Rho related BTB domain containing 2)
- NPC2 (NPC intracellular cholesterol transporter 2)
- TMEM212 (transmembrane protein 212)
- IL33R (interleukin 33 receptor)
- MARCO (macrophage receptor with collagenous structure)
- TMEM100 (transmembrane protein 100)
- RP1 (RP1 axonemal microtubule associated)
- ALDH3B1 (aldehyde dehydrogenase 3 family member B1)
- SCGB3A1 (secretoglobin family 3A member 1)
- TCF21 (transcription factor 21)
- LAMP3 (lysosome associated membrane protein 3)
- NAPSA (napsin A aspartic peptidase)
- OLR1 (oxidized low density lipoprotein receptor 1)
- TBX4 (T-box transcription factor 4)
- ABCA3 (ATP binding cassette subfamily A member 3)
- ECT2L (epithelial cell transforming 2 like)
- GPRC5A (G protein-coupled receptor class C group 5 member A)
- ATP11A (ATPase phospholipid transporting 11A)
- DRAM1 (DNA damage regulated autophagy modulator 1)
- LTK (leukocyte receptor tyrosine kinase)
- NCKAP5 (NCK associated protein 5)
- ALPP (alkaline phosphatase, placental)
- ACVRL1 (activin A receptor like type 1)
- PHEX (phosphate regulating endopeptidase X-linked)
- SFTPA1 (surfactant protein A1)
- VIPR1 (vasoactive intestinal peptide receptor 1)
- ACP5 (acid phosphatase 5, tartrate resistant)
- STARD8 (StAR related lipid transfer domain containing 8)
- A2M (alpha-2-macroglobulin)
- ADAMTS8 (ADAM metallopeptidase with thrombospondin type 1 motif 8)
- RTKN2 (rhotekin 2)
- SLC39A8 (solute carrier family 39 member 8)
- SFTPA2 (surfactant protein A2)
- CASS4 (Cas scaffold protein family member 4)
- CCL18 (C-C motif chemokine ligand 18)
- SLC34A2 (solute carrier family 34 member 2)
- BMP5 (bone morphogenetic protein 5)
- MS4A15 (membrane spanning 4-domains A15)
- TFPI (tissue factor pathway inhibitor)
- SLC6A4 (solute carrier family 6 member 4)
- TMEM125 (transmembrane protein 125)
- HTR3C (5-hydroxytryptamine receptor 3C)
- CALCRL (calcitonin receptor like receptor)
- ROS1 (ROS proto-oncogene 1, receptor tyrosine kinase)
- NKD2 (NKD inhibitor of Wnt signaling pathway 2)
- SNTN (sentan, cilia apical structure protein)
- SLCO2A1 (solute carrier organic anion transporter family member 2A1)
- FCN3 (ficolin 3)
- SCGB1A1 (secretoglobin family 1A member 1)
- SHROOM4 (shroom family member 4)
- IL7R (interleukin 7 receptor)
- COL6A6 (collagen type VI alpha 6 chain)
- MSR1 (macrophage scavenger receptor 1)
- EMP2 (epithelial membrane protein 2)
- AGER (advanced glycosylation end-product specific receptor)
- RGCC (regulator of cell cycle)
- SFTPB (surfactant protein B)
- PTPRB (protein tyrosine phosphatase receptor type B)
- AGTR2 (angiotensin II receptor type 2)
- ACOXL (acyl-CoA oxidase like)
- CACNA2D2 (calcium voltage-gated channel auxiliary subunit alpha2delta 2)
- CSF2 (colony stimulating factor 2)
- MBIP (MAP3K12 binding inhibitory protein 1)
- FLRT3 (fibronectin leucine rich transmembrane protein 3)
- SLCO4C1 (solute carrier organic anion transporter family member 4C1)
- XAGE2 (X antigen family member 2)
- MRC1 (mannose receptor C-type 1)
- LRRK2 (leucine rich repeat kinase 2)
- RSPO4 (R-spondin 4)
- TAL1 (TAL bHLH transcription factor 1, erythroid differentiation factor)
- CCDC102B (coiled-coil domain containing 102B)
- CTSH (cathepsin H)
- SFTPD (surfactant protein D)
- SLIT2 (slit guidance ligand 2)
- TBX2 (T-box transcription factor 2)
